GO term: transcription export complex 2
Species: Xenopus tropicalis
Database: Gene Ontology annotations
Description: A protein complex that couples SAGA-dependent gene expression to mRNA export at the inner side of the nuclear pore complex (NPC). The TREX-2 complex is tethered to the inner side of the NPC via the nucleoporins Nup1 and Nup60; in S. cerevisiae it contains Sac3p, Thp1p, Sem1, Sus1p and Cdc31p.
Identifier: GO:0070390
Synonyms: Sac3-Thp1-Sus1-Sem1-Cdc31 complex; TREX-2 complex
Parent terms: is a nuclear protein-containing complex
Aspect: cellular component
Evidence codes: IBA biological aspect of ancestor; IEA electronic annotation

Genes annotated directly (3):
- pcid2 (PCI domain containing 2): part of, IBA
- eny2 (enhancer of yellow 2 homolog): part of, IEA
- mcm3ap (minichromosome maintenance complex component 3 associated protein): part of, IBA
